# malate-aspartate shuttle

Organism: Homo sapiens
Source: Harmonizome dataset GO Biological Process Annotations 2025
Set type: biological process
Association: gene-biological process associations from curated gene annotations
Measurement: association by literature curation

The process of transferring reducing equivalents from the cytosol into the mitochondria; NADH is used to synthesise malate in the cytosol; this compound is then transported into the mitochondria where it is converted to oxaloacetate using NADH, the oxaloacetate reacts with gluamate to form aspartate, and the aspartate then returns to the cytosol to complete the cycle. (Gene Ontology, GO_0043490)

Genes (9):
SLC25A11 MDH1 SLC25A13 SLC25A22 SLC25A18 GOT2 GOLT1A SLC25A12 MDH2

Link: http://amigo.geneontology.org/amigo/term/GO:0043490
